# oxoglutarate dehydrogenase complex

Organism: Schizosaccharomyces pombe
Source: Gene Ontology annotations
Aspect: cellular component
Evidence codes: IBA biological aspect of ancestor; IEA electronic annotation

A multi-enzyme complex that catalyzes the oxidative decarboxylation of alpha-ketoglutarate (also known as 2-oxoglutarate) to form succinyl-CoA. The complex comprises multiple copies of three enzymes referred to as E1, E2 and E3: oxoglutarate dehydrogenase (lipoamide) (E1), dihydrolipoamide S-succinyltransferase (E2) and dihydrolipoamide dehydrogenase (E3). Additional proteins may also be present.

Genes annotated directly (4):
- kgd2 (dihydrolipoyllysine-residue succinyltransferase): part of, IEA
- dld1 (dihydrolipoamide dehydrogenase Dld1): part of, IBA
- kgd4 (mitochondrial ribosomal protein Ymr1): part of, IBA
- kgd1 (alpha-ketoglutarate dehydrogenase): part of, IBA

Identifier: GO:0045252
Synonyms: alpha-ketoglutarate dehydrogenase complex; dihydrolipoamide S-succinyltransferase complex; KGDHC
Parent terms: is a tricarboxylic acid cycle heteromeric enzyme complex; is a alpha-ketoacid dehydrogenase complex; is a transferase complex
